Organism: Homo sapiens
Source: MSigDB 2026.2.Hs, GO biological process

Members (25):
- PSMA4 (proteasome 20S subunit alpha 4)
- RUNX3 (RUNX family transcription factor 3)
- PSMA5 (proteasome 20S subunit alpha 5)
- PSMB9 (proteasome 20S subunit beta 9)
- RUNX1 (RUNX family transcription factor 1)
- PSMB4 (proteasome 20S subunit beta 4)
- PSMA6 (proteasome 20S subunit alpha 6)
- PSMA1 (proteasome 20S subunit alpha 1)
- TOX (thymocyte selection associated high mobility group box)
- SLC4A2 (solute carrier family 4 member 2)
- CBFB (core-binding factor subunit beta)
- TNFSF8 (TNF superfamily member 8)
- PSMB2 (proteasome 20S subunit beta 2)
- PSMB1 (proteasome 20S subunit beta 1)
- LILRB4 (leukocyte immunoglobulin like receptor B4)
- ZBTB7B (zinc finger and BTB domain containing 7B)
- SOCS1 (suppressor of cytokine signaling 1)
- EOMES (eomesodermin)
- PSMB10 (proteasome 20S subunit beta 10)
- PSMB11 (proteasome subunit beta 11)
- PSMA7 (proteasome 20S subunit alpha 7)
- NCKAP1L (NCK associated protein 1 like)
- PSMA2 (proteasome 20S subunit alpha 2)
- PSMB3 (proteasome 20S subunit beta 3)
- PSMA3 (proteasome 20S subunit alpha 3)

Set: GOBP_CD8_POSITIVE_ALPHA_BETA_T_CELL_DIFFERENTIATION
CD8-positive, alpha-beta T cell differentiation
Exact source: GO:0043374
